Gene group: Nucleotide like receptors
Species: Homo sapiens
Database: HGNC gene groups
Identifier: HGNC group 210
Parent terms: subgroup of G protein-coupled receptors, Class A rhodopsin-like
Child terms with annotated genes: Adenosine receptors (ADORA) (4); P2Y receptors (P2RY) (8)

Adenosine receptors (ADORA) (4):
ADORA3, ADORA1, ADORA2B, ADORA2A

P2Y receptors (P2RY) (8):
- P2RY1 (purinergic receptor P2Y1)
- P2RY11 (purinergic receptor P2Y11)
- P2RY12 (purinergic receptor P2Y12)
- P2RY13 (purinergic receptor P2Y13)
- P2RY14 (purinergic receptor P2Y14)
- P2RY2 (purinergic receptor P2Y2)
- P2RY4 (pyrimidinergic receptor P2Y4)
- P2RY6 (pyrimidinergic receptor P2Y6)
